Organism: Sus scrofa
Source: Gene Ontology annotations
Aspect: biological process
Evidence codes: IBA biological aspect of ancestor; IEA electronic annotation; ISS sequence or structural similarity

Genes annotated directly (4):
- COL1A1 (collagen type I alpha 1 chain): involved in, IBA
- DSP (desmoplakin): involved in, IBA
- RYR1 (ryanodine receptor 1): involved in, IEA; ISS
- COL1A2 (collagen type I alpha 2 chain): involved in, IBA

Genes annotated directly: involved in, IEA (11):
- ABCB6 (ATP binding cassette subfamily B member 6)
- CDH11 (cadherin 11)
- COL5A1 (collagen type V alpha 1 chain)
- DHCR24 (24-dehydrocholesterol reductase)
- FBN1 (fibrillin 1)
- ITGA3 (integrin subunit alpha 3)
- MYD88 (MYD88 innate immune signal transduction adaptor)
- NFKBIZ (NFKB inhibitor zeta)
- PKD1 (polycystin 1, transient receptor potential channel interacting)
- TFAP2B (transcription factor AP-2 beta)
- WNT10A (Wnt family member 10A)

Further genes annotated to more specific terms (99):
APCDD1 TGM3 LOC100621351 CYSRT1 CDSN ST14 AHDC1 UGCG LOC106507258 ABCA12 FZD3 RHBDF2 KRT74 WNT5A ANXA1 KRT82 LOC110260665 LOC100621639 DSG1 IVL ALOXE3 FA2H SLC39A2 WNT16 LOC100523670
LOC100155249 SCEL LOC110255312 LOC102164968 TGFB2 LOC100525573 KRT80 CLDN1 LOC100621844 GATA6 PSEN1 A0A5G2QYQ8 KDSR ADAM9 ERRFI1 LOC110260322 ALOX12 TGM1 MED1 A0A287BH52 ALOX12B KRT71 ZDHHC18 KRT25 LOC100524022
EXPH5 TMEM79 TP63 KRT28 LOC100737483 KRT72 EPHA2 KRT17 KRT2 A0A8W4FMX5 KRT77 POU2F3 CLIC4 A0A8W4FDM5 CASP3 IFT22 KDF1 KRT1 CDH3 BCR INHBA KRT5 KRT84 LORICRIN TXNIP
ACER1 MAFB ASAH1 LOC100523123 KRT75 KRT4 SLC39A7 KRT73 DLL1 KRT79 DLX3 IL18 LOC110255272 SOX9 CERS3 KRT3 KRT27 LSR HDAC3 KRT78 ALX4 LOC100626722 DSC1 KRT10

GO term: skin development
The process whose specific outcome is the progression of the skin over time, from its formation to the mature structure. The skin is the external membranous integument of an animal. In vertebrates the skin generally consists of two layers, an outer nonsensitive and nonvascular epidermis (cuticle or skarfskin) composed of cells which are constantly growing and multiplying in the deeper, and being thrown off in the superficial layers, as well as an inner vascular dermis (cutis, corium or true skin) composed mostly of connective tissue.
Identifier: GO:0043588
Synonyms: animal skin development
Parent terms: is a animal organ development
Child terms with annotated genes: keratinocyte differentiation (66); skin morphogenesis (5); sebaceous gland development (3); skin epidermis development (38)
